Gene list: MP_ABNORMAL_SURFACTANT_PHYSIOLOGY
Species: Mus musculus
Database: MSigDB 2026.2.Mm, Mammalian Phenotype Ontology
Description: anomaly in the production, composition or function of surfactant, a phospholipid present in the lungs that controls surface tension in the alveoli
Exact source: MP:0004782

Members (42):
Sftpa1, Atp23, Epas1, Hspa5, Pthlh, Nos2, Serpinb1a, Sftpb, Nos3, Mcrip1, Hopx, Sftpc, Cebpa, Sftpd, Tmem38b, Esr2, Irx1, Hoxa5, Abcg1, Adgrf5, Ctsh, Ptges3, Cited2, Abca3, Nkx2-1,
Lamp3, Nr3c1, Cyp1a2, Golga2, Hsd11b1, Rab38, Prdx6, Lpcat1, Lyz2, Prop1, Foxf1, Rcn3, Ndst1, Gak, Abca12, Fstl1, Pcnt
